microRNA set: spermidine catabolic process (GO:0046203)
Species: Homo sapiens
Database: miEAA, GO Annotations indirect mature

microRNAs (31):
- hsa-miR-1234-3p
- hsa-miR-1245a
- hsa-miR-136-3p
- hsa-miR-143-5p
- hsa-miR-1470
- hsa-miR-378a-5p
- hsa-miR-4287
- hsa-miR-4317
- hsa-miR-4421
- hsa-miR-4469
- hsa-miR-4503
- hsa-miR-4667-3p
- hsa-miR-4685-3p
- hsa-miR-4695-5p
- hsa-miR-4713-5p
- hsa-miR-548c-3p
- hsa-miR-564
- hsa-miR-5693
- hsa-miR-5699-3p
- hsa-miR-629-3p
- hsa-miR-6499-3p
- hsa-miR-6513-3p
- hsa-miR-6778-3p
- hsa-miR-6790-3p
- hsa-miR-6792-5p
- hsa-miR-6821-3p
- hsa-miR-6867-3p
- hsa-miR-7107-5p
- hsa-miR-7113-3p
- hsa-miR-8079
- hsa-miR-891a-3p
